Transcription factor: EED (embryonic ectoderm development) (part 1 of 4)
Species: Homo sapiens
Database: TFLink, small- and large-scale evidence

Targets (13914):
A1BG A2M AAAS AACS AADACL3 AAGAB AAK1 AAMDC AAMP AANAT AAR2 AARS1 AARS2 AARSD1 AASDH AASDHPPT AASS AATF ABAT ABCA12 ABCA13 ABCA2 ABCA3 ABCA4 ABCA5
ABCA6 ABCA7 ABCA8 ABCB1 ABCB10 ABCB4 ABCB6 ABCB8 ABCB9 ABCC1 ABCC10 ABCC12 ABCC3 ABCC4 ABCC5 ABCC8 ABCC9 ABCD1 ABCD2 ABCD3 ABCD4 ABCE1 ABCF1 ABCF2 ABCF3
ABCG1 ABCG4 ABCG8 ABHD1 ABHD10 ABHD11 ABHD12 ABHD12B ABHD13 ABHD14A ABHD14A-ACY1 ABHD14B ABHD15 ABHD16A ABHD17A ABHD17B ABHD17C ABHD18 ABHD2 ABHD3 ABHD4 ABHD5 ABHD6 ABI1 ABI2
ABI3 ABITRAM ABL1 ABL2 ABLIM1 ABLIM2 ABR ABRA ABRACL ABRAXAS2 ABT1 ABTB1 ABTB2 ABTB3 ACAA1 ACAA2 ACACA ACACB ACAD10 ACAD11 ACAD9 ACADL ACADM ACADSB ACADVL
ACAN ACAP1 ACAP2 ACAP3 ACAT1 ACBD3 ACBD4 ACBD5 ACBD6 ACBD7 ACCS ACD ACE ACER2 ACER3 ACHE ACIN1 ACKR2 ACKR3 ACLY ACO2 ACOT11 ACOT12 ACOT13 ACOT2
ACOT4 ACOT7 ACOX1 ACOX2 ACOX3 ACOXL ACP1 ACP2 ACP5 ACP6 ACP7 ACRBP ACSBG2 ACSF2 ACSF3 ACSL1 ACSL3 ACSL4 ACSL6 ACSM5 ACSS1 ACSS2 ACSS3 ACTA2 ACTB
ACTC1 ACTG1 ACTG2 ACTL10 ACTL6A ACTL6B ACTMAP ACTN1 ACTN2 ACTN3 ACTR10 ACTR1A ACTR1B ACTR2 ACTR3 ACTR3C ACTR5 ACTR6 ACTR8 ACTRT3 ACVR1 ACVR1B ACVR2A ACVR2B ACVRL1
ACY1 ACY3 ACYP1 ACYP2 ADA ADA2 ADAD2 ADAM10 ADAM11 ADAM15 ADAM17 ADAM18 ADAM19 ADAM22 ADAM23 ADAM28 ADAM33 ADAM8 ADAM9 ADAMTS1 ADAMTS10 ADAMTS12 ADAMTS15 ADAMTS16 ADAMTS17
ADAMTS19 ADAMTS2 ADAMTS20 ADAMTS5 ADAMTS6 ADAMTS7 ADAMTS8 ADAMTSL1 ADAMTSL3 ADAMTSL4 ADAMTSL5 ADAP1 ADAP2 ADAR ADARB1 ADARB2 ADAT1 ADAT2 ADAT3 ADCK1 ADCK2 ADCK5 ADCY1 ADCY2 ADCY3
ADCY4 ADCY5 ADCY6 ADCY7 ADCY8 ADCY9 ADCYAP1 ADCYAP1R1 ADD1 ADD2 ADD3 ADGRA1 ADGRA2 ADGRA3 ADGRB1 ADGRB2 ADGRB3 ADGRD1 ADGRD2 ADGRE2 ADGRE3 ADGRE5 ADGRF1 ADGRF2P ADGRF3
ADGRF5 ADGRG1 ADGRG2 ADGRG5 ADGRG6 ADGRL1 ADGRL3 ADGRV1 ADH1B ADH5 ADHFE1 ADIPOR2 ADIRF ADISSP ADK ADM ADNP ADNP2 ADO ADORA1 ADORA2A ADORA3 ADPGK ADPRM ADPRS
ADRA1D ADRA2A ADRA2B ADRA2C ADRB1 ADRB3 ADRM1 ADSL ADSS1 ADSS2 ADTRP AEBP1 AEBP2 AEN AFAP1 AFAP1L1 AFAP1L2 AFDN AFF1 AFF3 AFF4 AFG1L AFG2A AFG2B AFG3L2
AFMID AFTPH AGA AGAP1 AGAP2 AGAP3 AGBL2 AGBL3 AGBL4 AGBL5 AGFG1 AGFG2 AGK AGL AGMAT AGO2 AGO3 AGO4 AGPAT1 AGPAT2 AGPAT3 AGPAT4 AGPAT5 AGPS AGRN
AGRP AGT AGTPBP1 AGTR1 AGXT2 AHCTF1 AHCY AHCYL1 AHCYL2 AHDC1 AHI1 AHNAK AHR AHRR AHSA1 AHSA2P AIDA AIF1 AIF1L AIFM1 AIFM2 AIFM3 AIG1 AIMP2 AIP
AIRE AIRIM AJAP1 AJUBA AK1 AK3 AK4 AK6 AK7 AK9 AKAP1 AKAP10 AKAP11 AKAP12 AKAP13 AKAP17A AKAP19 AKAP3 AKAP5 AKAP6 AKAP7 AKAP8 AKAP9 AKIP1 AKIRIN1
AKIRIN2 AKNA AKR1A1 AKR1B1 AKR1B15 AKR1D1 AKR1E2 AKR7A2 AKT1 AKT1S1 AKT2 AKT3 AKTIP ALAD ALAS1 ALCAM ALDH16A1 ALDH18A1 ALDH1A2 ALDH1A3 ALDH1B1 ALDH1L1 ALDH1L2 ALDH2 ALDH3A1
ALDH3A2 ALDH3B1 ALDH3B2 ALDH4A1 ALDH5A1 ALDH6A1 ALDH9A1 ALDOA ALG1 ALG10B ALG11 ALG12 ALG14 ALG1L2 ALG2 ALG3 ALG5 ALG6 ALG8 ALKAL1 ALKAL2 ALKBH1 ALKBH2 ALKBH3 ALKBH4
ALKBH5 ALKBH6 ALKBH8 ALLC ALMS1 ALOX12 ALOX12B ALOX15 ALOX5 ALOX5AP ALOXE3 ALPI ALPK1 ALPK2 ALPK3 ALPL ALPP ALS2 ALS2CL ALX1 ALX4 ALYREF AMACR AMD1 AMDHD1
AMDHD2 AMER1 AMER2 AMFR AMHR2 AMIGO2 AMIGO3 AMN AMN1 AMOT AMOTL1 AMOTL2 AMPD1 AMPD2 AMPD3 AMPH AMT AMZ1 AMZ2 ANAPC10 ANAPC11 ANAPC13 ANAPC15 ANAPC16 ANAPC2
ANAPC4 ANAPC5 ANAPC7 ANG ANGEL1 ANGEL2 ANGPTL2 ANGPTL4 ANGPTL6 ANK1 ANK2 ANK3 ANKAR ANKDD1A ANKFY1 ANKH ANKHD1 ANKHD1-EIF4EBP3 ANKIB1 ANKK1 ANKLE1 ANKLE2 ANKMY1 ANKMY2 ANKRA2
ANKRD1 ANKRD10 ANKRD11 ANKRD12 ANKRD13A ANKRD13B ANKRD13C ANKRD13C-DT ANKRD13D ANKRD16 ANKRD17 ANKRD18A ANKRD18B ANKRD2 ANKRD20A3P ANKRD22 ANKRD23 ANKRD24 ANKRD26 ANKRD27 ANKRD28 ANKRD29 ANKRD30A ANKRD30B ANKRD31
ANKRD33B ANKRD34A ANKRD34B ANKRD36 ANKRD36C ANKRD37 ANKRD39 ANKRD40 ANKRD40CL ANKRD42 ANKRD44 ANKRD45 ANKRD46 ANKRD49 ANKRD50 ANKRD52 ANKRD53 ANKRD54 ANKRD55 ANKRD6 ANKRD60 ANKRD62 ANKRD63 ANKRD65 ANKRD7
ANKRD9 ANKS1A ANKS1B ANKS3 ANKS6 ANKZF1 ANLN ANO1 ANO10 ANO2 ANO4 ANO5 ANO6 ANO7 ANO8 ANO9 ANP32A ANP32B ANP32E ANTKMT ANTXR1 ANTXR2 ANTXRL ANXA1 ANXA11
ANXA13 ANXA2 ANXA2R ANXA3 ANXA4 ANXA5 ANXA6 ANXA7 AOAH AOC1 AOC2 AOPEP AOX1 AP1AR AP1G1 AP1G2 AP1M1 AP1S1 AP1S2 AP1S3 AP2A1 AP2A2 AP2B1 AP2M1 AP2S1
AP3B1 AP3B2 AP3D1 AP3M1 AP3M2 AP3S1 AP3S2 AP4B1 AP4E1 AP4M1 AP4S1 AP5M1 AP5S1 AP5Z1 APAF1 APBA1 APBA2 APBA3 APBB1 APBB1IP APBB2 APBB3 APC APC2 APCDD1
APCS APEH APEX1 APEX2 APH1B API5 APIP APLF APLP2 APMAP APOA2 APOA4 APOBEC3B APOBEC3D APOBEC3H APOBEC4 APOBR APOC2 APOE APOL1 APOL2 APOL3 APOL6 APOLD1 APOM
APOO APOOL APP APPBP2 APPL1 APPL2 APRT APTX AQP10 AQP11 AQP3 AQP4 AQP5 AQP7 AQP8 AQR ARAP1 ARAP2 ARAP3 ARB2A AREL1 ARF1 ARF3 ARF4 ARF5
ARF6 ARFGAP1 ARFGAP3 ARFGEF1 ARFGEF2 ARFGEF3 ARFIP1 ARFIP2 ARFRP1 ARG2 ARGLU1 ARHGAP1 ARHGAP10 ARHGAP11B ARHGAP12 ARHGAP15 ARHGAP18 ARHGAP19 ARHGAP20 ARHGAP21 ARHGAP22 ARHGAP23 ARHGAP24 ARHGAP25 ARHGAP26
ARHGAP27 ARHGAP28 ARHGAP29 ARHGAP30 ARHGAP31 ARHGAP32 ARHGAP33 ARHGAP39 ARHGAP40 ARHGAP42 ARHGAP44 ARHGAP45 ARHGAP5 ARHGAP6 ARHGAP9 ARHGDIA ARHGDIB ARHGDIG ARHGEF1 ARHGEF10 ARHGEF10L ARHGEF11 ARHGEF12 ARHGEF15 ARHGEF16
ARHGEF17 ARHGEF18 ARHGEF2 ARHGEF25 ARHGEF3 ARHGEF33 ARHGEF37 ARHGEF39 ARHGEF4 ARHGEF40 ARHGEF6 ARHGEF7 ARHGEF9 ARID1A ARID1B ARID2 ARID3A ARID3B ARID3C ARID4A ARID4B ARID5A ARID5B ARIH1 ARIH2
ARIH2OS ARK2C ARK2N ARL1 ARL10 ARL11 ARL14 ARL14EP ARL15 ARL16 ARL2 ARL2-SNX15 ARL2BP ARL3 ARL4A ARL5A ARL5B ARL6 ARL6IP1 ARL6IP4 ARL6IP5 ARL6IP6 ARL8A ARL8B ARMC1
ARMC10 ARMC12 ARMC2 ARMC5 ARMC6 ARMC7 ARMC8 ARMC9 ARMCX2 ARMCX4 ARMCX5 ARMCX6 ARMH1 ARMH3 ARMH4 ARNT ARNT2 ARPC1A ARPC1B ARPC2 ARPC3 ARPC4 ARPC4-TTLL3 ARPC5 ARPC5L
ARPIN ARPIN-AP3S2 ARPP19 ARRB1 ARRB2 ARRDC1 ARRDC2 ARRDC3 ARRDC4 ARRDC5 ARSA ARSB ARSG ARSJ ARSK ART3 ART5 ARTN ARV1 ARVCF ARX AS3MT ASAH1 ASAP1 ASAP2
ASB1 ASB13 ASB16 ASB18 ASB2 ASB3 ASB6 ASB7 ASB8 ASCC1 ASCC2 ASCC3 ASCL1 ASDURF ASF1A ASF1B ASGR1 ASGR2 ASH1L ASH2L ASIC1 ASIC2 ASIC3 ASL ASMTL
ASNS ASNSD1 ASPA ASPH ASPHD1 ASPHD2 ASPNAT ASPSCR1 ASRGL1 ASS1 ASTL ASTN1 ASTN2 ASXL1 ASXL2 ASXL3 ATAD1 ATAD2 ATAD2B ATAD3A ATAD3B ATAD5 ATAT1 ATCAY ATE1
ATF1 ATF2 ATF3 ATF4 ATF5 ATF6 ATF6B ATF7 ATF7-NPFF ATF7IP ATF7IP2 ATG10 ATG101 ATG12 ATG13 ATG14 ATG16L2 ATG2A ATG3 ATG4A ATG4B ATG4C ATG5 ATG7 ATG9A
ATG9B ATIC ATL1 ATL2 ATL3 ATM ATN1 ATOH1 ATOH8 ATOSA ATOSB ATOX1 ATP10A ATP10B ATP10D ATP11A ATP11B ATP13A1 ATP13A2 ATP13A3 ATP13A4 ATP13A5 ATP1A1 ATP1A2 ATP1A3
ATP1A4 ATP1B1 ATP1B2 ATP1B3 ATP23 ATP2A1 ATP2A2 ATP2A3 ATP2B1 ATP2B2 ATP2B4 ATP2C1 ATP2C2 ATP4A ATP5F1A ATP5F1B ATP5F1C ATP5F1D ATP5F1E ATP5IF1 ATP5MC1 ATP5MC2 ATP5ME ATP5MF ATP5MF-PTCD1
ATP5MG ATP5MJ ATP5MK ATP5PB ATP5PD ATP5PF ATP5PO ATP6AP1L ATP6V0A1 ATP6V0A2 ATP6V0B ATP6V0C ATP6V0D1 ATP6V0E1 ATP6V0E2 ATP6V1A ATP6V1B1 ATP6V1B2 ATP6V1C1 ATP6V1C2 ATP6V1D ATP6V1E1 ATP6V1E2 ATP6V1F ATP6V1G1
ATP6V1G2 ATP6V1G2-DDX39B ATP6V1H ATP7A ATP7B ATP8A1 ATP8A2 ATP8B1 ATP8B2 ATP8B3 ATP8B4 ATP9A ATP9B ATPAF2 ATPSCKMT ATR ATRAID ATRIP ATRN ATRNL1 ATXN1 ATXN10 ATXN1L ATXN2 ATXN2L
ATXN3 ATXN7 ATXN7L1 ATXN7L2 ATXN7L3 ATXN7L3B AUNIP AUP1 AURKA AURKAIP1 AURKB AUTS2 AVEN AVIL AVL9 AVPI1 AVPR1A AVPR1B AVPR2 AXDND1 AXIN1 AXIN2 AXL AZGP1 AZI2
AZIN1 AZU1 B2M B3GALNT1 B3GALNT2 B3GALT4 B3GALT6 B3GAT1 B3GAT2 B3GAT3 B3GLCT B3GNT2 B3GNT4 B3GNT5 B3GNT6 B3GNT7 B3GNT8 B3GNT9 B4GALNT1 B4GALNT2 B4GALNT3 B4GALNT4 B4GALT1 B4GALT2 B4GALT3
B4GALT4 B4GALT5 B4GALT6 B4GALT7 B4GAT1 B9D1 B9D2 BABAM1 BABAM2 BACE1 BACE2 BACH1 BACH2 BAD BAG1 BAG2 BAG3 BAG4 BAG6 BAHCC1 BAIAP2 BAIAP2L1 BAIAP3 BAK1 BAMBI
BANF1 BANK1 BANP BAP1 BAP18 BARD1 BARHL1 BARHL2 BARX2 BASP1 BATF BATF2 BATF3 BAX BAZ1A BAZ1B BAZ2A BBC3 BBIP1 BBLN BBOF1 BBS1 BBS10 BBS4 BBS5
BBS7 BBS9 BBX BCAM BCAN BCAP29 BCAR1 BCAR3 BCAS1 BCAS3 BCAS4 BCAT1 BCAT2 BCCIP BCDIN3D BCHE BCKDHA BCKDHB BCKDK BCL10 BCL11A BCL11B BCL2 BCL2A1 BCL2L1
BCL2L11 BCL2L12 BCL2L13 BCL2L2 BCL3 BCL6 BCL6B BCL7A BCL7B BCL7C BCL9 BCL9L BCLAF1 BCO1 BCORL1 BCR BCS1L BDH1 BDKRB1 BDNF BEAN1 BECN1 BEGAIN BEND3 BEND4
BEND6 BEND7 BEST3 BET1 BET1L BEX3 BFAR BFSP1 BFSP2 BGLAP BHLHA15 BHLHA9 BHLHE22 BHLHE23 BHLHE40 BHLHE41 BICC1 BICD1 BICD2 BICDL1 BICDL2 BICRA BICRAL BID BIN1
BIN2 BIN3 BIRC2 BIRC3 BIRC5 BIRC6 BIRC7 BIVM BIVM-ERCC5 BKGD BLACE BLCAP BLK BLM BLMH BLNK BLOC1S1 BLOC1S2 BLOC1S3 BLOC1S4 BLOC1S5 BLOC1S5-TXNDC5 BLOC1S6 BLTP1 BLTP2
BLVRA BLVRB BLZF1 BMAL2 BMF BMI1 BMP1 BMP2K BMP3 BMP4 BMP6 BMP8A BMP8B BMPER BMPR1A BMPR1B BMPR2 BMS1 BNC1 BNC2 BNIP1 BNIP2 BNIP3 BNIP3L BNIP5
BOC BOD1 BOD1L1 BOK BOLA1 BOLA3 BOLL BOP1 BORA BORCS5 BORCS7 BORCS7-ASMT BORCS8 BPGM BPHL BPI BPIFA2 BPIFB1 BPIFB4 BPNT2 BPTF BRAF BRAP BRAT1 BRCA1
BRCA2 BRCC3 BRD2 BRD3 BRD3OS BRD4 BRD8 BRD9 BRF1 BRF2 BRI3 BRI3BP BRINP2 BRINP3 BRIP1 BRIX1 BRK1 BRME1 BRMS1 BRMS1L BROX BRPF1 BRPF3 BRSK1 BRSK2
BRWD1 BRWD3 BSCL2 BSDC1 BSG BSND BST1 BST2 BSX BTAF1 BTBD1 BTBD10 BTBD18 BTBD19 BTBD2 BTBD6 BTBD7 BTBD8 BTBD9 BTC BTD BTF3 BTF3L4 BTG1 BTG2
BTG3 BTG4 BTK BTLA BTN2A1 BTN3A2 BTNL2 BTNL8 BTNL9 BTRC BUB1 BUB1B BUB3 BUD13 BUD31 BYSL BZW1 BZW2 C10orf143 C10orf90 C11orf24 C11orf42 C11orf65 C11orf68 C11orf71
C11orf86 C11orf91 C11orf97 C11orf98 C12orf42 C12orf43 C12orf56 C12orf57 C12orf60 C12orf76 C14orf119 C14orf132 C14orf39 C14orf93 C15orf40 C15orf61 C15orf62 C16orf46 C16orf54 C16orf86 C16orf95 C16orf96 C17orf100 C17orf107 C17orf113
C17orf58 C17orf67 C17orf75 C18orf21 C18orf32 C18orf54 C19orf12 C19orf25 C19orf38 C19orf44 C19orf47 C19orf48P C19orf53 C19orf73 C19orf81 C1D C1GALT1C1 C1orf105 C1orf122 C1orf141 C1orf159 C1orf167 C1orf174 C1orf198 C1orf21
C1orf232 C1orf50 C1orf52 C1orf53 C1orf56 C1orf74 C1orf94 C1QB C1QC C1QL1 C1QL2 C1QL3 C1QTNF1 C1QTNF12 C1QTNF3 C1QTNF3-AMACR C1QTNF4 C1QTNF5 C1QTNF6 C1QTNF9 C1QTNF9B C1R C1RL C1S C2
C20orf173 C20orf204 C21orf58 C21orf91 C22orf15 C22orf23 C22orf39 C22orf46P C2CD2 C2CD2L C2CD3 C2CD4A C2CD4B C2CD4C C2CD5 C2orf15 C2orf42 C2orf68 C2orf69 C2orf72 C2orf76 C2orf81 C2orf92 C3 C3AR1
C3orf22 C3orf38 C3orf52 C3orf62 C3orf70 C3orf80 C3orf86P C4BPB C4orf33 C4orf36 C4orf46 C4orf50 C5 C5AR1 C5orf15 C5orf22 C5orf34 C5orf47 C5orf52 C5orf63 C5orf67 C6 C6orf120 C6orf132 C6orf136
C6orf141 C6orf47 C6orf52 C6orf62 C7 C7orf25 C7orf57 C8orf33 C8orf34 C8orf44 C8orf48 C8orf58 C8orf74 C8orf76 C8orf88 C9 C9orf153 C9orf40 C9orf43 C9orf50 C9orf72 C9orf78 C9orf85 CA1 CA10
CA11 CA12 CA13 CA14 CA2 CA4 CA5A CA7 CA8 CA9 CAAP1 CAB39 CAB39L CABIN1 CABP1 CABP2 CABP4 CABP7 CABYR CACFD1 CACHD1 CACNA1A CACNA1B CACNA1C CACNA1D
CACNA1E CACNA1F CACNA1G CACNA1S CACNA2D1 CACNA2D3 CACNA2D4 CACNB1 CACNB2 CACNB3 CACNB4 CACNG1 CACNG2 CACNG5 CACNG6 CACNG7 CACNG8 CACTIN CACUL1 CACYBP CAD CADM4 CADPS CADPS2 CAGE1
CALB1 CALB2 CALCA CALCB CALCOCO1 CALCOCO2 CALCR CALD1 CALHM2 CALHM6 CALM1 CALM2 CALM3 CALML4 CALN1 CALR CALR3 CALU CALY CAMK1 CAMK1D CAMK2B CAMK2D CAMK2G CAMK2N1
CAMK2N2 CAMK4 CAMKK1 CAMKMT CAMLG CAMP CAMSAP1 CAMSAP2 CAMSAP3 CAMTA1 CAMTA2 CAND1 CAND2 CANX CAP1 CAPG CAPN1 CAPN10 CAPN11 CAPN12 CAPN14 CAPN15 CAPN2 CAPN3 CAPN5
CAPN8 CAPNS1 CAPRIN1 CAPRIN2 CAPS2 CAPZA1 CAPZA3 CAPZB CARD10 CARD11 CARD14 CARD18 CARD19 CARD8 CARF CARHSP1 CARINH CARM1 CARMIL1 CARMIL2 CARMIL3 CARNMT1 CARS1 CARS2 CASC3
CASD1 CASK CASKIN1 CASKIN2 CASP1 CASP10 CASP2 CASP3 CASP6 CASP7 CASP8 CASP9 CASS4 CAST CASTOR1 CASTOR3P CASZ1 CAT CATIP CATSPER1 CATSPER4 CATSPERD CATSPERE CATSPERG CATSPERH
CATSPERQ CATSPERZ CAV1 CAV2 CAVIN1 CAVIN3 CBARP CBFA2T2 CBFA2T3 CBFB CBL CBLB CBLC CBLL1 CBLN2 CBLN3 CBR1 CBR3 CBR4 CBX1 CBX2 CBX3 CBX4 CBX5 CBX6
CBX7 CBX8 CBY1 CBY2 CBY3 CC2D1A CC2D2A CC2D2B CCAR1 CCAR2 CCBE1 CCDC102A CCDC102B CCDC106 CCDC107 CCDC110 CCDC112 CCDC117 CCDC12 CCDC121 CCDC122 CCDC124 CCDC125 CCDC126 CCDC13
CCDC134 CCDC136 CCDC137 CCDC138 CCDC14 CCDC140 CCDC142 CCDC146 CCDC148 CCDC15 CCDC150 CCDC152 CCDC154 CCDC157 CCDC159 CCDC163 CCDC167 CCDC169 CCDC170 CCDC171 CCDC172 CCDC174 CCDC175 CCDC177 CCDC179
CCDC18 CCDC181 CCDC183 CCDC184 CCDC185 CCDC186 CCDC187 CCDC188 CCDC191 CCDC192 CCDC194 CCDC196 CCDC22 CCDC24 CCDC25 CCDC28A CCDC28A-AS1 CCDC28B CCDC3 CCDC32 CCDC33 CCDC38 CCDC39 CCDC40 CCDC42
CCDC43 CCDC47 CCDC50 CCDC51 CCDC57 CCDC59 CCDC6 CCDC61 CCDC62 CCDC63 CCDC69 CCDC7 CCDC71L CCDC73 CCDC77 CCDC78 CCDC8 CCDC81 CCDC82 CCDC83 CCDC85A CCDC85B CCDC85C CCDC86 CCDC87
CCDC88A CCDC88B CCDC88C CCDC9 CCDC90B CCDC91 CCDC92 CCDC93 CCDC97 CCDC9B CCER1 CCHCR1 CCKBR CCL15 CCL15-CCL14 CCL17 CCL18 CCL19 CCL20 CCL22 CCL24 CCL25 CCL26 CCL27 CCL28
CCL3 CCL3L1 CCL4 CCL4L1 CCL5 CCM2 CCM2L CCN1 CCN2 CCN3 CCN5 CCNA1 CCNA2 CCNB1 CCNB1IP1 CCNB3 CCNC CCND1 CCND2 CCND3 CCNDBP1 CCNE1 CCNE2 CCNF CCNG1
CCNG2 CCNH CCNI CCNI2 CCNJ CCNJL CCNK CCNL1 CCNL2 CCNO CCNP CCNT1 CCNT2 CCNY CCNYL1 CCP110 CCPG1 CCR1 CCR3 CCR4 CCR5 CCR6 CCR7 CCR8 CCR9
CCRL2 CCS CCSAP CCSER1 CCSER2 CCT2 CCT4 CCT5 CCT6A CCT6B CCT7 CCT8 CCZ1 CCZ1B CD101 CD109 CD14 CD151 CD160 CD164 CD19 CD1C CD1D CD1E CD200
CD209 CD22 CD24 CD244 CD247 CD248 CD27 CD274 CD276 CD28 CD2AP CD2BP2 CD300A CD300LD CD300LG CD302 CD320 CD33 CD34 CD36 CD37 CD38 CD3D CD3E CD3G
CD4 CD40 CD44 CD46 CD47 CD48 CD52 CD53 CD55 CD58 CD59 CD6 CD63 CD68 CD69 CD7 CD70 CD72 CD74 CD79A CD79B CD80 CD81 CD82 CD84
CD86 CD8A CD9 CD93 CD99 CD99L2 CDA CDADC1 CDAN1 CDC123 CDC14A CDC14B CDC16 CDC20 CDC20B CDC23 CDC25B CDC25C CDC26 CDC27 CDC34 CDC37 CDC37L1 CDC40 CDC42
CDC42BPB CDC42BPG CDC42EP1 CDC42EP2 CDC42EP3 CDC42EP4 CDC42SE1 CDC42SE2 CDC45 CDC50A CDC7 CDC73 CDCA2 CDCA3 CDCA4 CDCA5 CDCA7 CDCA7L CDCA8 CDCP1 CDH1 CDH13 CDH16 CDH17 CDH2
CDH22 CDH23 CDH24 CDH3 CDH4 CDH6 CDHR1 CDHR3 CDHR5 CDIN1 CDIP1 CDIPT CDK1 CDK10 CDK12 CDK13 CDK14 CDK16 CDK17 CDK18 CDK19 CDK2 CDK20 CDK2AP1 CDK3
CDK4 CDK5 CDK5R1 CDK5RAP1 CDK5RAP2 CDK5RAP3 CDK6 CDK7 CDK8 CDK9 CDKAL1 CDKL1 CDKL2 CDKL3 CDKL5 CDKN1A CDKN1B CDKN1C CDKN2A CDKN2AIP CDKN2B CDKN2C CDKN2D CDKN3 CDNF
CDO1 CDPF1 CDR2 CDS1 CDS2 CDT1 CDV3 CDYL CDYL2 CEACAM1 CEACAM16 CEACAM19 CEACAM21 CEACAM5 CEACAM7 CEACAM8 CEBPA CEBPB CEBPD CEBPE CEBPG CEBPZ CEBPZOS CECR2 CELA2B
CELF1 CELF2 CELF4 CELF5 CELF6 CELSR1 CELSR2 CELSR3 CEMIP CEMIP2 CEMP1 CENATAC CENPBD1P CENPC CENPE CENPF CENPH CENPK CENPL CENPM CENPN CENPO CENPP CENPQ CENPS
CENPS-CORT CENPT CENPU CENPV CENPW CEP104 CEP112 CEP120 CEP126 CEP128 CEP131 CEP135 CEP15 CEP152 CEP162 CEP170 CEP170B CEP19 CEP192 CEP250 CEP290 CEP295 CEP350 CEP41 CEP43
CEP44 CEP55 CEP57 CEP57L1 CEP63 CEP68 CEP70 CEP72 CEP76 CEP78 CEP83 CEP85 CEP85L CEP89 CEP95 CEP97 CEPT1 CERCAM CERK CERKL CERS1 CERS2 CERS3 CERS4 CERS5
CERS6 CERT1 CES2 CES3 CES5A CETN3 CETP CFAP119 CFAP141 CFAP144 CFAP157 CFAP161 CFAP184 CFAP20 CFAP206 CFAP20DC CFAP210 CFAP251 CFAP263 CFAP276 CFAP298 CFAP298-TCP10L CFAP300 CFAP36 CFAP410
CFAP418 CFAP43 CFAP45 CFAP46 CFAP52 CFAP53 CFAP54 CFAP57 CFAP58 CFAP61 CFAP68 CFAP69 CFAP70 CFAP74 CFAP77 CFAP91 CFAP96 CFAP97 CFAP97D1 CFAP99 CFB CFDP1 CFL1 CFL2 CFLAR
CFP CFTR CGA CGAS CGB7 CGGBP1 CGN CGNL1 CGREF1 CGRRF1 CH25H CHAC1 CHAC2 CHAF1A CHAMP1 CHAT CHCHD1 CHCHD10 CHCHD2 CHCHD3 CHCHD4 CHCHD5 CHCHD6 CHCHD7 CHCT1
CHD1 CHD1L CHD2 CHD3 CHD4 CHD5 CHD6 CHD7 CHD8 CHD9 CHDH CHEK1 CHEK2 CHERP CHFR CHGB CHI3L2 CHIC2 CHID1 CHIT1 CHKA CHKB-CPT1B CHLSN CHM CHML
CHMP1A CHMP1B CHMP2A CHMP2B CHMP3 CHMP4A CHMP4B CHMP5 CHMP6 CHMP7 CHN1 CHN2 CHODL CHORDC1 CHPF CHPF2 CHPT1 CHRAC1 CHRD CHRDL2 CHRM1 CHRM3 CHRNA1 CHRNA2 CHRNA3
CHRNA4 CHRNA5 CHRNA6 CHRNA7 CHRNB4 CHRNE CHRNG CHST12 CHST13 CHST14 CHST15 CHST2 CHST3 CHST4 CHST5 CHST6 CHST7 CHST9 CHSY1 CHTF18 CHTF8 CHTOP CHUK CHURC1 CHURC1-FNTB
CIAO1 CIAO2A CIAO2B CIAO3 CIART CIB1 CIB2 CIB4 CIBAR2 CIC CIDEA CIDEB CIDEC CIITA CILK1 CIMAP1B CIMAP1D CIMAP3 CIMIP2B CIMIP2C CIMIP5 CINP CIP2A CIPC CIRBP
CIRSR CISD1 CISD2 CISD3 CISH CIT CITED1 CITED2 CIZ1 CKAP2 CKAP2L CKAP4 CKAP5 CKB CKLF CKLF-CMTM1 CKM CKS1B CKS2 CLASP1 CLASP2 CLASRP CLCA1 CLCC1 CLCF1
CLCN1 CLCN2 CLCN3 CLCN4 CLCN6 CLCN7 CLCNKA CLDN1 CLDN11 CLDN12 CLDN14 CLDN15 CLDN16 CLDN18 CLDN23 CLDN3 CLDN6 CLDN7 CLDND1 CLDND2 CLEC10A CLEC12A CLEC14A CLEC16A CLEC17A
CLEC18B CLEC2D CLEC2L CLEC3A CLEC4G CLEC4M CLEC5A CLEC7A CLGN CLHC1 CLIC1 CLIC2 CLIC3 CLIC4 CLIC5 CLIC6 CLINT1 CLIP1 CLIP2 CLIP3 CLIP4 CLK1 CLK2 CLK3 CLK4
CLLU1 CLMB CLMN CLMP CLN3 CLN5 CLN6 CLN8 CLNK CLNS1A CLOCK CLP1 CLPB CLPP CLPSL1 CLPSL2 CLPTM1L CLPX CLRN2 CLSPN CLSTN1 CLSTN2 CLSTN3 CLTA CLTB
CLTC CLTCL1 CLU CLUH CLUL1 CLVS1 CLVS2 CLXN CLYBL CMBL CMC1 CMC2 CMIP CMKLR1 CMPK1 CMPK2 CMSS1 CMTM2 CMTM3 CMTM4 CMTM7 CMTM8 CMTR1 CMTR2 CNBD2
CNBP CNDP2 CNGA1 CNGA4 CNGB1 CNIH1 CNIH2 CNIH3 CNIH4 CNKSR2 CNMD CNN1 CNN2 CNN3 CNNM1 CNNM2 CNNM3 CNNM4 CNOT1 CNOT10 CNOT11 CNOT12 CNOT2 CNOT3 CNOT4
CNOT6 CNOT6L CNOT7 CNOT8 CNOT9 CNP CNPPD1 CNPY1 CNPY2 CNPY3 CNPY4 CNR1 CNR2 CNST CNTD1 CNTFR CNTLN CNTN1 CNTN2 CNTN4 CNTN5 CNTNAP1 CNTNAP2 CNTNAP4 CNTNAP5
CNTRL CNTROB COA1 COA3 COA4 COA5 COA6 COA7 COA8 COASY COBL COCH COG1 COG2 COG3 COG4 COG5 COG6 COG7 COG8 COL11A2 COL12A1 COL13A1 COL16A1 COL17A1
COL18A1 COL19A1 COL1A1 COL1A2 COL21A1 COL22A1 COL24A1 COL25A1 COL26A1 COL27A1 COL2A1 COL4A1 COL4A3 COL4A4 COL5A1 COL5A3 COL6A1 COL6A2 COL6A3 COL7A1 COL8A1 COL8A2 COL9A1 COL9A2 COL9A3
COLEC12 COLGALT1 COLGALT2 COMMD1 COMMD10 COMMD2 COMMD3 COMMD3-BMI1 COMMD4 COMMD6 COMMD7 COMMD8 COMMD9 COMP COMT COMTD1 COP1 COPA COPB1 COPB2 COPE COPG1 COPG2 COPRS COPS2
COPS3 COPS5 COPS6 COPS7A COPS7B COPS8 COPZ1 COPZ2 COQ10A COQ10B COQ2 COQ3 COQ4 COQ6 COQ8A COQ8B COQ9 CORIN CORO1A CORO1B CORO1C CORO2A CORO2B CORO6 CORO7
COTL1 COX10 COX11 COX14 COX15 COX16 COX17 COX18 COX19 COX20 COX5A COX5B COX6A1 COX6A2 COX6B2 COX6C COX7A2L COX7C COX8A COXFA4 COXFA4L2 COXFA4L3 CPA1 CPA6 CPAMD8
CPAP CPB1 CPD CPE CPEB1 CPEB2 CPEB3 CPEB4 CPLANE1 CPLANE2 CPLX1 CPLX2 CPM CPNE1 CPNE2 CPNE3 CPNE5 CPNE7 CPNE8 CPNE9 CPO CPOX CPPED1 CPQ CPS1
CPSF1 CPSF2 CPSF3 CPSF4 CPSF6 CPSF7 CPT1A CPT1B CPT1C CPT2 CPVL CPXM1 CR1L CR2 CRABP2 CRACD CRACDL CRACR2A CRACR2B CRADD CRAMP1 CRAT CRB1 CRBN CRCP
CRCT1 CREB1 CREB3 CREB3L2 CREB3L4 CREB5 CREBBP CREBL2 CREBRF CREBZF CREG1 CREG2 CRELD1 CRELD2 CREM CRH CRHR1 CRIM1 CRIP1 CRIP2 CRIP3 CRIPAK CRIPT CRISP2 CRISPLD2
CRK CRKL CRLF2 CRLF3 CRLS1 CRMP1 CROCC CROT CRPPA CRTAC1 CRTAP CRTC2 CRTC3 CRY1 CRY2 CRYBA2 CRYBB1 CRYBG1 CRYBG3 CRYGB CRYGS CRYL1 CRYZ CRYZL1 CS
CSAD CSDE1 CSE1L CSF1 CSF1R CSF2 CSF2RA CSF2RB CSF3 CSF3R CSGALNACT1 CSGALNACT2 CSHL1 CSK CSKMT CSMD1 CSMD3 CSNK1A1 CSNK1D CSNK1E CSNK1G1 CSNK1G2 CSNK1G3 CSNK2A2 CSNK2B
CSPG4 CSPP1 CSRNP2 CSRP1 CSRP2 CST3 CST6 CST8 CSTA CSTB CSTF1 CSTF2 CSTF2T CSTF3 CSTPP1 CT62 CTAGE1 CTBP1 CTBP2 CTBS CTC1 CTCF CTDNEP1 CTDP1 CTDSP1
CTDSP2 CTDSPL2 CTF1 CTH CTIF CTNNA1 CTNNBIP1 CTNNBL1 CTNND1 CTNND2 CTNS CTPS1 CTPS2 CTR9 CTRB1 CTRB2 CTSA CTSB CTSC CTSD CTSH CTSL CTSO CTSS CTSZ
CTTN CTTNBP2 CTTNBP2NL CTU1 CTU2 CTXN2 CTXND1 CUEDC1 CUEDC2 CUL1 CUL2 CUL3 CUL4A CUL4B CUL5 CUL7 CUL9 CUTA CUX1 CUX2 CUZD1 CWC15 CWC22 CWC25 CWC27
CWF19L1 CWF19L2 CWH43 CX3CL1 CX3CR1 CXADR CXCL1 CXCL10 CXCL12 CXCL16 CXCL5 CXCR3 CXCR4 CXCR5 CXorf38 CXorf58 CXXC1 CXXC4 CXXC5 CYB561 CYB561A3 CYB561D1 CYB5A CYB5B CYB5D1
CYB5D2 CYB5R1 CYB5R2 CYB5R3 CYB5R4 CYB5R5 CYBA CYBC1 CYBRD1 CYC1 CYCS CYFIP1 CYFIP2 CYGB CYLD CYP17A1 CYP19A1 CYP1A1 CYP1B1 CYP20A1 CYP24A1 CYP26A1 CYP26B1 CYP27A1 CYP27B1
CYP27C1 CYP2D6 CYP2E1 CYP2F1 CYP2J2 CYP2R1 CYP2S1 CYP2U1 CYP2W1 CYP39A1 CYP3A4 CYP46A1 CYP4F11 CYP4F2 CYP4F22 CYP4F8 CYP4V2 CYP51A1 CYP7B1 CYREN CYRIA CYRIB CYS1 CYSLTR1 CYSRT1
CYTH1 CYTH2 CYTH3 CYTH4 CYTIP CYYR1 CZIB D2HGDH DAAM1 DAAM2 DAB1 DAB2 DAB2IP DACH1 DACT1 DACT2 DACT3 DAD1 DAGLA DAGLB DALRD3 DAND5 DAO DAP DAP3
DAPK1 DAPK2 DAPK3 DAPL1 DAPP1 DARS1 DARS2 DAW1 DAXX DAZAP1 DBF4 DBF4B DBI DBN1 DBNDD2 DBNL DBP DBR1 DBT DBX1 DBX2 DCAF1 DCAF11 DCAF12 DCAF13
DCAF15 DCAF16 DCAF17 DCAF4 DCAF5 DCAF6 DCAF7 DCAF8 DCAKD DCBLD2 DCC DCD DCDC2 DCDC2C DCHS1 DCLK3 DCLRE1A DCLRE1B DCLRE1C DCP1A DCP1B DCP2 DCPH1 DCPS DCST2
DCTD DCTN1 DCTN2 DCTN3 DCTN4 DCTN5 DCTN6 DCTPP1 DCUN1D1 DCUN1D2 DCUN1D3 DCUN1D4 DCXR DDA1 DDAH1 DDAH2 DDB1 DDB2 DDC DDHD1 DDHD2 DDI2 DDIT3 DDIT4 DDN
DDOST DDR1 DDR2 DDX1 DDX17 DDX18 DDX19A DDX19B DDX20 DDX21 DDX23 DDX24 DDX25 DDX27 DDX31 DDX39A DDX39B DDX3X DDX41 DDX42 DDX46 DDX47 DDX49 DDX5 DDX50
DDX51 DDX54 DDX55 DDX56 DDX59 DDX6 DDX60 DDX60L DEAF1 DECR1 DECR2 DEDD DEDD2 DEF6 DEF8 DEFA5 DEFB123 DEFB128 DEFB132 DEFB135 DEK DELE1 DELEC1 DEMA1 DENND10
DENND11 DENND1B DENND1C DENND2A DENND2B DENND2D DENND3 DENND4A DENND4B DENND4C DENND5A DENND5B DENND6A DENND6B DENR DEPDC1 DEPDC1B DEPDC4 DEPDC5 DEPDC7 DEPP1 DERA DERL1 DERL2 DERL3
DERPC DESI1 DESI2 DET1 DEXI DFFA DFFB DGAT1 DGAT2 DGAT2L6 DGCR2 DGCR8 DGKA DGKD DGKE DGKG DGKH DGKI DGKK DGKQ DGKZ DGLUCY DGUOK DHCR24 DHCR7
DHDDS DHDH DHFR2 DHODH DHPS DHRS11 DHRS12 DHRS13 DHRS3 DHRS4 DHRS4L2 DHRS7 DHRS7B DHRS7C DHRSX DHTKD1 DHX15 DHX16 DHX29 DHX30 DHX33 DHX34 DHX35 DHX37 DHX38
DHX40 DHX57 DHX58 DHX8 DHX9 DIABLO DIAPH1 DIAPH2 DIAPH3 DICER1 DIMT1 DIO1 DIO2 DIP2A DIP2B DIP2C DIPK1A DIPK1B DIPK2A DIRAS1 DIRAS2 DIS3 DIS3L DIS3L2 DISC1
DISP1 DISP2 DISP3 DIXDC1 DKC1 DKK1 DKK3 DKKL1 DLAT DLEC1 DLEU1 DLG1 DLG2 DLG3 DLG4 DLG5 DLGAP1 DLGAP2 DLGAP3 DLGAP4 DLGAP5 DLK1 DLK2 DLL1 DLL3
DLL4 DLST DLX1 DLX2 DLX3 DLX4 DLX5 DLX6 DMAC2 DMAC2L DMAP1 DMC1 DMGDH DMKN DMRT1 DMRT2 DMRT3 DMRTA1 DMRTA2 DMTF1 DMWD DMXL1 DMXL2 DNA2 DNAAF1
DNAAF10 DNAAF11 DNAAF19 DNAAF3 DNAAF4 DNAAF5 DNAAF6 DNAAF8 DNAH1 DNAH10 DNAH11 DNAH12 DNAH14 DNAH17 DNAH2 DNAH3 DNAH5 DNAH6 DNAH8 DNAH9 DNAI1 DNAI2 DNAI3 DNAI4 DNAI7
DNAJA1 DNAJA2 DNAJA3 DNAJA4 DNAJB1 DNAJB11 DNAJB12 DNAJB13 DNAJB14 DNAJB2 DNAJB4 DNAJB5 DNAJB6 DNAJB9 DNAJC1 DNAJC10 DNAJC11 DNAJC13 DNAJC14 DNAJC16 DNAJC17 DNAJC18 DNAJC19 DNAJC2 DNAJC21
DNAJC22 DNAJC24 DNAJC25 DNAJC25-GNG10 DNAJC27 DNAJC28 DNAJC3 DNAJC4 DNAJC5 DNAJC5B DNAJC5G DNAJC6 DNAJC7 DNAL1 DNASE1 DNASE1L2 DNASE1L3 DNASE2 DNER DNHD1 DNLZ DNM1 DNM1L DNM2 DNMBP
DNMT1 DNMT3A DNMT3B DNPEP DNPH1 DNTT DNTTIP1 DNTTIP2 DOC2A DOC2B DOCK1 DOCK10 DOCK11 DOCK2 DOCK3 DOCK4 DOCK5 DOCK6 DOCK7 DOCK8 DOCK9 DOHH DOK1 DOK2 DOK3
DOK4 DOK6 DOK7 DOLK DONSON DOP1A DOP1B DORIP1 DOT1L DPAGT1 DPCD DPEP1 DPEP2NB DPF1 DPF3 DPH1 DPH3 DPH5 DPH6 DPH7 DPM1 DPP3 DPP4 DPP6 DPP7
DPP8 DPP9 DPY19L1 DPY19L2 DPY19L3 DPY19L4 DPY30 DPYD DPYS DPYSL2 DPYSL3 DPYSL4 DPYSL5 DQX1 DR1 DRAM1 DRAM2 DRAP1 DRAXIN DRC1 DRC10 DRC11 DRC11L DRC12 DRC2
DRC3 DRC4 DRC5 DRC8 DRC9 DRD1 DRD2 DRG1 DRG2 DRGX DROSHA DSC1 DSC2 DSC3 DSCAM DSCAML1 DSCC1 DSCR4 DSCR8 DSE DSG1 DSG2 DSG3 DSN1 DSP
DST DSTYK DTD1 DTHD1 DTL DTNA DTNB DTWD1 DTWD2 DTX1 DTX3 DTX3L DTYMK DUOX1 DUOX2 DUOXA1 DUOXA2 DUS1L DUS2 DUS3L DUS4L DUSP1 DUSP10 DUSP11 DUSP12
DUSP13B DUSP14 DUSP15 DUSP16 DUSP18 DUSP2 DUSP22 DUSP23 DUSP26 DUSP28 DUSP3 DUSP4 DUSP5 DUSP6 DUSP7 DUSP8 DUT DVL1 DVL2 DVL3 DXO DYDC1 DYDC2 DYM DYNC1H1
DYNC1I2 DYNC1LI1 DYNC2I1 DYNC2I2 DYNC2LI1 DYNLL1 DYNLL2 DYNLRB1 DYNLRB2 DYNLT1 DYNLT2 DYNLT2B DYNLT3 DYNLT4 DYNLT5 DYRK1A DYRK1B DYRK2 DYRK3 DYRK4 DYSF DZANK1 DZIP1 DZIP1L DZIP3
E2F1 E2F2 E2F3 E2F5 E2F6 E2F7 E2F8 E4F1 EAF1 EAF2 EAPP EARS2 EBAG9 EBF1 EBF3 EBF4 EBI3 EBNA1BP2 EBP EBPL ECD ECE1 ECE2 ECEL1 ECH1
ECHDC1 ECHDC2 ECHDC3 ECHS1 ECI2 ECPAS ECSIT ECT2 ECT2L EDARADD EDC3 EDC4 EDDM3A EDDM3B EDEM1 EDEM2 EDEM3 EDN1 EDN2 EDRF1 EEA1 EED EEF1A1 EEF1AKMT2 EEF1AKMT3
